GO term: DNA recombinase disassembly
Species: Rattus norvegicus
Database: Gene Ontology annotations
Description: The disaggregation of a DNA recombinase complex into its constituent strand exchange proteins (recombinases).
Identifier: GO:1990986
Parent terms: is a protein-DNA complex disassembly
Aspect: biological process
Evidence codes: ISO sequence orthology; ISS sequence or structural similarity

Genes annotated directly (2):
- Fignl1 (fidgetin-like 1): involved in, ISS; ISO
- Firrm (FIGNL1 interacting regulator of recombination and mitosis): involved in, ISS; ISO
